# tRNA methylation

Organism: Caenorhabditis elegans
Source: Gene Ontology annotations
Aspect: biological process
Evidence codes: IBA biological aspect of ancestor; IEA electronic annotation

The posttranscriptional addition of methyl groups to specific residues in a tRNA molecule.

Genes annotated directly (3):
- T14B4.1 (tRNA/rRNA methyltransferase SpoU type domain-containing protein): involved in, IEA; IBA
- trm-61A (tRNA (adenine(58)-N(1))-methyltransferase catalytic subunit TRMT61A): involved in, IEA; IBA
- Y49A3A.3 (tRNA:m(4)X modification enzyme TRM13): involved in, IEA; IBA

Genes annotated directly: involved in, IBA (9):
- alkb-8 (Fe2OG dioxygenase domain-containing protein)
- C23G10.7 (putative tRNA (uracil-O(2)-)-methyltransferase)
- C35D10.12 (Methyltransferase type 11 domain-containing protein)
- F40F9.10 (tRNA(Phe) (4-demethylwyosine(37)-C(7)) aminocarboxypropyltransferase)
- F46B6.4 (Hflx-type G domain-containing protein)
- F46B6.5 (LisH domain-containing protein)
- metl-1 (tRNA (guanine-N(7)-)-methyltransferase)
- mtcu-1 (TrmE-type G domain-containing protein)
- thum-3 (THUMP domain-containing protein)

Genes annotated directly: involved in, IEA (5):
trmt-6 C53A5.17 metl-2 nsun-2 R74.7

Further genes annotated to more specific terms (4):
C04F5.8, trmt-10A, wdr-4, Y92H12A.5

Identifier: GO:0030488
Parent terms: is a RNA methylation; is a tRNA modification
Child terms with annotated genes: tRNA nucleoside ribose methylation (2); tRNA N1-guanine methylation (2); tRNA C5-cytosine methylation (1); mitochondrial tRNA methylation (1); tRNA (guanine-N7)-methylation (3)
